# PMC3219655-1752-0509-5-183-S1.TXT--NFKB2 NFKB2

Organism: Homo sapiens
Source: Enrichr library Rummagene transcription factors
Set type: gene sets mined from supplementary tables of open-access papers
Resource: https://rummagene.com/

Genes (354):
RARB, TCF7, TAF1, RORA, NFKBIA, CHD8, HMGB2, ZIC2, CCND1, RUNX3, XPA, SOX9, SPIB, ING5, KAT5, MYF6, JUNB, RAF1, GRN, NCOA3, CDC42, REST, ERCC3, PPARD, NFIC,
GATA1, IKZF1, UIMC1, CBX5, CREM, RBPJ, FOXP1, SPI1, PBX1, HDAC2, TRRAP, TAF7, ARNT, IRF4, FOXJ2, SUMO1, NR1H2, NCOR2, MED13, E2F5, GFI1, FOSL2, SUFU, ETS1, MMP2,
VEGFA, BRCA2, IKBKG, FN1, RNF4, MYOG, NR6A1, PTK2, IRF7, SRA1, FBXW7, RNF6, TFCP2, TAL2, MAZ, RFX2, HDAC5, DNMT1, CIRSR, NFKB1, GLI1, MAX, ERBB2, ETS2, NR1I3,
TCF12, EP300, STAT6, CAV1, KIT, USF2, MAML2, HNF1A, GABPA, ZMIZ2, CDX2, ERG, DBP, HNF1B, NFE2, HCFC1, IGF2, IRF2, TBP, WT1, MED12, PAX4, ATF6, TAF6, PDX1,
APEX1, SMAD7, LASP1, NR1H3, ETV4, RNF14, TBL1X, YAF2, STAT3, HAND1, TFDP1, BACH2, PAX6, CALR, MTDH, GATA2, EDF1, HIC1, MEN1, ERBB3, NFIA, CSTA, AGTR1, MSH6, ATM,
ROCK1, AKT2, IRF3, HDAC4, TBL1Y, STAT1, TRIM21, RFX5, AATF, MYCN, MED17, MAML1, RXRB, TFDP3, SRY, SPEN, ELK3, HLTF, MAML3, SPDEF, RB1, USF1, SRF, CEBPG, FOXA1,
IRF1, ESR1, ATF7IP, BCL3, BCOR, TGIF1, SP2, SP1, CREB1, HMGA1, PAX5, MEF2A, ELF1, FOXA2, ZEB1, CASP3, MECOM, PPARA, ETV6, VSX2, FOSB, RNF25, CFLAR, PTPA, GSK3B,
MECP2, PBX2, FOS, HNF4A, PA2G4, ALX1, ING4, ERCC6, KMT2A, LIMD1, TFEB, MXI1, CEBPE, KAT8, PBX3, NR1H4, HAND2, IRF5, PAX3, NR3C1, KAT6B, ELF4, ELK4, BECN1, PTEN,
BRIP1, SP4, MITF, ELK1, E2F3, TERT, SP3, PAX8, CD44, TFAP4, FLI1, RUNX1, UBE2N, MRTFB, EGR3, LEF1, EGR2, GLI3, ERBB4, DAXX, NPM1, MYB, TAF12, ELF2, CAVIN1,
BRCA1, DDIT3, TAF10, MAFK, CDK4, E2F2, MMP1, RING1, CDK7, VDR, NFYB, NFKB2, E2F1, AHR, HDAC3, CDK2, BACH1, NCOA6, SMAD4, HDAC1, GLI2, BAK1, HNF4G, EGFR, JUND,
NFYA, ARNT2, MYCBP, HIPK2, FLNA, STAT4, RBFOX2, TAF1L, PAX2, PPARG, RFX1, RAX, NUP62, AKT1, CEBPD, GATA4, JUN, NFYC, BPTF, E2F4, MED14, RUNX2, RXRA, SMARCB1, IRF6,
MAFF, MAFB, TFEC, UBE2I, PML, ARRB1, MYOD1, NPAT, MSH3, CXCR4, CPT1C, MED24, RARA, RFX4, PIAS4, HMGB1, TLX2, TBX5, BCL6, NRIP1, NR5A2, HLF, TAL1, MLH1, GATA3,
TFE3, FOXP3, CEBPA, TCF4, HIF1A, BLM, BCL2, ING2, EGR1, GFI1B, CUX1, MAFG, KDM5A, SIRT1, BARD1, CXCL12, CSK, RNF20, STK36, EDN1, TGFB1, TRAF6, NR1I2, ILF2, HSF1,
TAF4, STAT2, MDM2, FOSL1, SMAD3, HDAC9, CEBPB, MAF, IL18, RARG, AURKA, EPHA2, YAP1, MYF5, EGR4, UBE2NL, IRF8, TAF5, MED1, DDX54, SNW1, CRX, TP53, EBF3, RFX3,
BRD7, MEIS1, MSH2, DMRT3

Study: PMC3219655
